GO term: spindle localization
Species: Drosophila melanogaster
Database: Gene Ontology annotations
Description: Any process in which is the spindle is transported to, and/or maintained in, a specific location.
Identifier: GO:0051653
Synonyms: establishment and maintenance of spindle localization; spindle localisation
Parent terms: is a cell cycle process; is a organelle localization
Child terms with annotated genes: establishment of spindle localization (39)
Aspect: biological process
Evidence codes: IMP mutant phenotype

Genes annotated directly (2):
- Ankle2 (Ankle2): acts upstream of or within, IMP PMID:31735666
- cv-c (crossveinless c): involved in, IMP PMID:18283112

Further genes annotated to more specific terms (38):
- ana2 (anastral spindle 2)
- aPKC (atypical protein kinase C)
- Arl2 (ADP ribosylation factor-like 2)
- asl (asterless)
- asp (abnormal spindle)
- aurA (aurora A)
- CG42383 (uncharacterized protein)
- CG42399 (uncharacterized protein)
- CG6664 (uncharacterized protein)
- chb (chromosome bows)
- cno (canoe)
- ctp (cut up)
- DCTN1-p150 (Dynactin 1, p150 subunit)
- Dhc64C (Dynein heavy chain 64C)
- dlg1 (discs large 1)
- Dred (Dctn1-related)
- dsh (dishevelled)
- Eb1 (Eb1)
- Galphai (G protein alpha subunit i)
- htt (huntingtin)
- insc (inscuteable)
- jar (jaguar)
- Khc-73 (Kinesin heavy chain 73)
- Klp10A (Kinesin-like protein at 10A)
- l(2)gl (lethal (2) giant larvae)
- Lis-1 (Lissencephaly-1)
- Mink (Mitotic spindle and nuclear protein)
- msps (mini spindles)
- mud (mushroom body defect)
- nod (no distributive disjunction)
- nudE (nudE)
- p47 (p47)
- pins (partner of inscuteable)
- Ran (Ran)
- ric8a (ric8a)
- Slik (Sterile20-like kinase)
- spir (spire)
- wake (wide awake)
